# positive regulation of isotype switching to IgA isotypes

Organism: Macaca mulatta
Source: Gene Ontology annotations
Aspect: biological process
Evidence codes: IEA electronic annotation; ISS sequence or structural similarity

Any process that activates or increases the frequency, rate or extent of isotype switching to IgA isotypes.

Genes annotated directly (1):
- TGFB1 (transforming growth factor beta 1): involved in, ISS

Genes annotated directly: involved in, IEA (5):
- TNFSF13 (TNF superfamily member 13)
- TNFSF12 (TNF superfamily member 12)
- MLH1 (mutL homolog 1)
- MSH2 (mutS homolog 2)
- PMS2 (PMS1 homolog 2, mismatch repair system component)

Identifier: GO:0048298
Synonyms: positive regulation of class switch recombination to IgA isotypes; positive regulation of class switching to IgA isotypes; positive regulation of isotype switch recombination to IgA isotypes; up regulation of isotype switching to IgA isotypes; up-regulation of isotype switching to IgA isotypes; upregulation of isotype switching to IgA isotypes
Parent terms: is a positive regulation of isotype switching; is a regulation of isotype switching to IgA isotypes
Regulates: positively regulates isotype switching to IgA isotypes
